Organism: Homo sapiens
Source: ChEA3, Enrichr query co-occurrence library
Content: the 300 genes that most often appear with the factor in gene lists submitted for enrichment analysis

Co-occurring genes (295):
EGR1, NCOA3, TSC22D3, AURKB, HOOK2, BHLHE40, SLC38A1, SMIM29, ABCA1, TP53INP1, THBS1, ARID5B, CXCR4, COLEC11, DHRS3, ZNF449, DDIT4, BCL6, KLF4, FOS, PDPK1, TXNIP, DMD, TSPYL2, JUN,
PHLDA1, INTS6L, DPYSL2, HMOX1, PDK3, PXDN, LRIG1, AMMECR1, CLU, IDS, CTDSP2, POPDC1, MAOA, CUL4B, ARHGEF6, ADM, CCNG2, NFKBIA, CDKN1A, NR4A2, TMEM47, PMAIP1, SMAD7, PTP4A3, CHD6,
ID1, RORA, OSER1, GADD45B, KRCC1, CEBPD, IFI44L, NR3C1, PDE4DIP, XIAP, MTM1, ATRX, GBP2, PCDHB16, GNPDA1, ATF3, SESN3, SCML1, IL32, TNFAIP3, NIBAN1, SYTL2, IFITM1, SOCS2, VEGFA,
POLR1G, ARHGEF9, FOXN3, ARHGAP42, SERPINB8, PITRM1, DUSP6, GDF15, PKN1, GLCE, FLNA, ID2, CELSR1, CFH, AIFM1, MYC, OGT, BTG1, PRNP, MAFB, GOLIM4, DNAJB4, STAG2, FAM111A, BCL3,
BTG2, FN1, FAM13A, TPM1, IL13RA1, SLFN5, ZNF248, SP100, CASK, PIK3R1, ZNF91, CYBRD1, MAMLD1, BEX4, ZFP36L2, CREBRF, ELF4, HECA, IFI44, RIGI, GADD45A, MLF2, GABARAPL1, DOCK11, ENOX2,
MOSPD1, SGK1, AHR, ARRDC3, NDRG1, IER3, VAV3, CXCL10, ATP7A, IRF1, DUSP12, DUSP5, INSIG1, NR2F2, PIGU, ZFP36, TGFBR2, COL4A5, FMR1, GATD3, RSRP1, AHNAK, XK, ABAT, KLHL24,
LCOR, SYNE2, MT2A, BIRC3, CYP1B1, KLF9, IFIT1, GABRE, ANK3, FBXO32, TFE3, DUSP10, EPRS1, CCND2, AKAP12, RHOB, TSC22D1, ZBTB20, IL6R, IFI16, OAS1, DNPEP, TNFSF10, LAMP2, STC2,
ABCB1, ZNF185, CD44, JUND, HHAT, MBNL3, RPGR, KCNH4, HFE, TRPS1, ZHX2, SOCS3, PTGS2, COL5A1, TMEM164, CCL2, SOX4, F2R, VCL, ANXA1, SAMD9, IFI6, CHEK2, IL15, CCPG1,
CHST7, NSDHL, SSR4, B3GNT2, H2AC6, H2BC5, VSIG2, ID3, TRANK1, MPP3, H1-0, ZNF528, JAG1, LPAR1, CADPS2, VCAN, IL6ST, KAT6B, TRIM22, PLAAT4, ATP2B4, ASNS, PLS3, BCL11A, PGF,
ATXN1, LTBP1, C3, RC3H2, FOXO1, SYT11, NFIB, FGFR1, ATM, SCML2, HDAC6, EMD, TMSB4X, WARS1, TRIB2, KLF6, PARP9, IFIT2, PMEPA1, DST, STAT1, OPTN, CHST15, PSD3, RBM41,
ARMCX3, NEURL1, TCF7L2, STK17B, PRKCSH, TRIM2, TNC, PIK3R3, CREB5, KLHL13, RAP2C, SYNE1, IGFBP3, IRF9, SETBP1, RASSF2, BMF, SLC2A3, DLEC1, CDK19, UBASH3A, MT1X, DOCK10, FAT4, GBP1,
MLLT3, MACF1, ATP8A1, PCDH7, PTPN13, FOSB, REPS2, HTATSF1, TCEAL3, TBC1D8B, ALG13, HBP1, ENC1, TGIF1, EPHA4, BAZ2B, ATP9A, PNRC1, SC5D, ACOT9

Transcription factor: ZNF75D (zinc finger protein 75D)
